abnormal rhombomere 4 morphology
Mus musculus, Mouse Genome Informatics, Mammalian Phenotype annotations of single-gene genotypes

any structural anomaly of the fourth transiently divided segment of the developing rhombencephalon; rhombomeres are lineage restricted, express different genes from one another, and adopt different developmental fates; rhombomeres are numbered in caudal to rostral order

Identifier: MP:0012796
Parent terms: is a abnormal rhombomere morphology
Child terms with annotated genes: decreased rhombomere 4 size (1); increased rhombomere 4 size (1)

Genes whose perturbation gives this phenotype (4):
- Hoxb1 (homeobox B1): Hoxb1<tm1Brd>/Hoxb1<tm1Brd> PMID:8967950; Hoxb1<tm2Brd>/Hoxb1<tm2Brd> PMID:8967950
- Hoxb2 (homeobox B2): Hoxb2<tm1Fmr>/Hoxb2<tm1Fmr> PMID:10230789
- Lmx1a (LIM homeobox transcription factor 1 alpha): Lmx1a<dr-J>/Lmx1a<dr-J> PMID:10842066
- Mafb (MAF bZIP transcription factor B): Mafb<kr>/Mafb<kr> PMID:14207033

Further genes annotated to more specific terms (2):
Cyp26a1, Hoxa1
